Organism: Homo sapiens
Source: Alliance of Genome Resources disease annotations
Evidence codes: IAGP association of genotype and phenotype

Associated genes (1):
- DHRS3 (dehydrogenase/reductase 3): implicated, IAGP

Disease: craniosynostosis-scoliosis syndrome
A vitamin metabolic disorder characterized by coronal craniosynostosis and thoracolumbar scoliosis, in association with facial dysmorphisms including midface hypoplasia and hypertelorism, and congenital heart disease, mostly atrial septal defect that has material basis in homozygous mutation in the DHRS3 gene on chromosome 1p36, resulting in pathological excess of plasma retinoic acid.
Identifier: DOID:0070691
Synonyms: CRSS
Parent terms: is a vitamin metabolic disorder; is a autosomal recessive disease; is a scoliosis; is a craniosynostosis
